TMCC1 (Homo sapiens): relations recorded in curated interaction databases

TMCC1 interacts with APEX1 (BioGRID) [PMID 28986522]; APP (BioGRID) [PMID 21244100]; ARHGEF4 (IntAct/BioGRID) [PMID 30021884]; CBX5 (IntAct/BioGRID) [PMID 30021884]; DNAJC1 (BioGRID) [PMID 33957083]; ESR1 (IntAct/BioGRID) [PMID 31527615]; ESR2 (BioGRID) [PMID 29509190]; HNRNPH1 (BioGRID) [PMID 26760575]; HNRNPL (BioGRID) [PMID 28611215]; MAPRE1 (BioGRID) [PMID 35271311]; PTPN1 (BioGRID) [PMID 32877691]; RIGI (BioGRID) [PMID 32513696]; SFN (IntAct/BioGRID) [PMID 36931259]; TEX28 (IntAct/BioGRID) [PMID 28514442, 33961781]; TEX28P1 (IntAct/BioGRID) [PMID 28514442, 33961781]; TEX28P2 (IntAct/BioGRID) [PMID 28514442, 33961781]; VIRMA (BioGRID) [PMID 29507755]; YWHAB (IntAct/BioGRID) [PMID 36931259]; YWHAE (IntAct/BioGRID) [PMID 36931259]; YWHAG (IntAct/BioGRID) [PMID 36931259]; YWHAH (IntAct/BioGRID) [PMID 36931259]; YWHAQ (IntAct/BioGRID) [PMID 36931259]; YWHAZ (IntAct/BioGRID) [PMID 36931259]; ZDHHC17 (IntAct/BioGRID) [PMID 24705354].